NtrC-1 iModulon
Escherichia coli K-12 MG1655, iModulonDB, dataset modulome

Regulator: RpoN+RpoS+NtrC
Function: Nitrogen assimilation, ammonium transport
Category: Nitrogen Metabolism
Overlap with the known regulon: precision 64%, recall 41%
Method: independent component analysis of an RNA expression compendium
Expression variance explained: 0.55%

Member genes:
- ddpA (b1487): putative D,D-dipeptide ABC transporter periplasmic binding protein [Amino acid transport and metabolism]
- ddpX (b1488): D-alanyl-D-alanine dipeptidase [Cell wall/membrane/envelope biogenesis]
- astE (b1744): succinylglutamate desuccinylase [Amino acid transport and metabolism]
- astB (b1745): N-succinylarginine dihydrolase [Amino acid transport and metabolism]
- astD (b1746): aldehyde dehydrogenase [Energy production and conversion]
- astA (b1747): arginine N-succinyltransferase [Amino acid transport and metabolism]
- astC (b1748): succinylornithine transaminase [Amino acid transport and metabolism]
- metE (b3829): cobalamin-independent homocysteine transmethylase [Amino acid transport and metabolism]
- fadA (b3845): 3-ketoacyl-CoA thiolase [Lipid transport and metabolism]
- fadB (b3846): dodecenoyl-CoA delta-isomerase, enoyl-CoA hydratase, 3-hydroxybutyryl-CoA epimerase, 3-hydroxyacyl-CoA dehydrogenase [Lipid transport and metabolism]
- ymdG (b4737): protein YmdG
